# late-onset retinal degeneration

Organism: Xenopus laevis
Source: Alliance of Genome Resources disease annotations
Evidence codes: IEA electronic annotation

A retinal degeneration characterized by autosomal dominant inheritance of night blindness and drusen deposits, progressing to severe central and peripheral degeneration, with choroidal neovascularization and chorioretinal atrophy with onset in the fifth to sixth decade of life that has material basis in heterozygous mutation in the C1QTNF5 gene on chromosome 11q23.

Associated genes (2):
- c1qtnf5.S (C1q and TNF related 5 S homeolog): implicated via orthology, IEA based on C1QTNF5 (Hsa)
- c1qtnf5.L (C1q and TNF related 5 L homeolog): implicated via orthology, IEA based on C1QTNF5 (Hsa)

Identifier: DOID:0060869
Synonyms: C1QTNF5-RELATED CONDITION; late-onset retinal degeneration, autosomal dominant; LORD
Parent terms: is a retinal degeneration
